# tRNA (guanine-N1-)-methyltransferase activity (GO:0009019)

Organism: Homo sapiens
Source: miEAA, GO Annotations indirect mature

microRNAs (125):
hsa-miR-103a-2-5p, hsa-miR-1224-5p, hsa-miR-1281, hsa-miR-1286, hsa-miR-129-5p, hsa-miR-1304-3p, hsa-miR-1304-5p, hsa-miR-1307-3p, hsa-miR-1324, hsa-miR-137-3p, hsa-miR-149-5p, hsa-miR-153-5p, hsa-miR-16-5p, hsa-miR-19a-5p, hsa-miR-19b-1-5p, hsa-miR-19b-2-5p, hsa-miR-203a-3p, hsa-miR-205-3p, hsa-miR-20a-3p, hsa-miR-222-3p, hsa-miR-299-3p, hsa-miR-3064-5p, hsa-miR-3123, hsa-miR-3150b-3p, hsa-miR-3154,
hsa-miR-3161, hsa-miR-3163, hsa-miR-3166, hsa-miR-3187-3p, hsa-miR-340-5p, hsa-miR-3622b-5p, hsa-miR-3646, hsa-miR-3663-5p, hsa-miR-3713, hsa-miR-371b-5p, hsa-miR-372-5p, hsa-miR-373-5p, hsa-miR-375-3p, hsa-miR-378a-5p, hsa-miR-3915, hsa-miR-3925-5p, hsa-miR-3960, hsa-miR-4265, hsa-miR-4267, hsa-miR-4269, hsa-miR-4284, hsa-miR-4296, hsa-miR-4314, hsa-miR-4322, hsa-miR-4435,
hsa-miR-4436a, hsa-miR-4467, hsa-miR-4477a, hsa-miR-4514, hsa-miR-4638-5p, hsa-miR-4642, hsa-miR-4667-5p, hsa-miR-4671-5p, hsa-miR-4686, hsa-miR-4689, hsa-miR-4692, hsa-miR-4700-5p, hsa-miR-4701-5p, hsa-miR-4716-5p, hsa-miR-4720-5p, hsa-miR-4732-3p, hsa-miR-4742-5p, hsa-miR-4755-3p, hsa-miR-4764-5p, hsa-miR-4772-3p, hsa-miR-4781-3p, hsa-miR-4784, hsa-miR-4794, hsa-miR-4799-3p, hsa-miR-5000-3p,
hsa-miR-5007-5p, hsa-miR-5197-5p, hsa-miR-544a, hsa-miR-548a-3p, hsa-miR-548ar-3p, hsa-miR-548az-3p, hsa-miR-548e-3p, hsa-miR-548f-3p, hsa-miR-548g-3p, hsa-miR-548s, hsa-miR-5582-3p, hsa-miR-5586-5p, hsa-miR-5588-5p, hsa-miR-5691, hsa-miR-587, hsa-miR-588, hsa-miR-599, hsa-miR-6131, hsa-miR-616-5p, hsa-miR-637, hsa-miR-6504-5p, hsa-miR-664a-5p, hsa-miR-6715b-5p, hsa-miR-6721-5p, hsa-miR-6741-3p,
hsa-miR-6759-3p, hsa-miR-6770-3p, hsa-miR-6770-5p, hsa-miR-6778-3p, hsa-miR-6782-3p, hsa-miR-6805-3p, hsa-miR-6808-5p, hsa-miR-6822-3p, hsa-miR-6828-5p, hsa-miR-6832-5p, hsa-miR-6843-3p, hsa-miR-6848-3p, hsa-miR-6858-5p, hsa-miR-6885-3p, hsa-miR-6890-3p, hsa-miR-6893-5p, hsa-miR-7155-5p, hsa-miR-760, hsa-miR-8055, hsa-miR-8057, hsa-miR-8072, hsa-miR-8089, hsa-miR-873-5p, hsa-miR-936, hsa-miR-940
